Gene set: CATION-TRANSPORTING ATPASE COMPLEX
Species: Homo sapiens
Database: Enrichr library COMPARTMENTS Curated 2025
Set type: proteins located in a subcellular compartment
Resource: https://compartments.jensenlab.org/Search

Genes (18):
ABCC9, ATP4A, ATP1A2, KCNJ8, ATP1B1, ATP1B2, ATP1A4, ATP1B3, ABCC8, FXYD4, ATP2A2, SLC9A1, ATP4B, FXYD1, ATP1A3, ATP12A, PLN, FXYD2
